Organism: Homo sapiens
Source: miEAA, NPInter precursor

microRNAs (6):
hsa-mir-107, hsa-mir-122, hsa-mir-1296, hsa-mir-191, hsa-mir-6766, hsa-mir-6838

microRNA set: YKT6
